DrugBank Drug Targets
Organism: Homo sapiens
Source: Harmonizome
Sets of proteins targeted by drugs by manual literature curation

DLAT, GCSH, PDK3 (Dihydrolipoic Acid; A thio-fatty acid that is reduced form of lipoic acid. A potent antioxidant shown to directly destroy superoxide, hydroperoxy and hydroxyl radicals; also has neuroprotective and anti-tumour effects. (Chemical Entities of Biological Interest Ontology, CHEBI_18047))
ADRA1A, ADRA1B, ADRA1D, ADRA2A, ADRA2B, ADRA2C (Xylometazoline)
CACNG1, CYP2D6, CYP3A5, CYP3A7 (Lercanidipine)
FBP1 (Mdl-29951)
CA2 (1,2,4-Triazole)
F2 (D-phenylalanyl-N-(3-fluorobenzyl)-L-prolinamide)
FOLR1, FOLR2, FOLR3 (EC145)
TOP1 (XMT-1001)
PNP (Peldesine)
ABCG2, ORM1, SMO (Vismodegib)
OPRD1, OPRK1, OPRM1 (Heroin)
PRSS1, PRSS2 (3-Phenylpropylamine)
CYP3A4, KCNH2, KCNJ12, KCNK2 (Dofetilide)
ADRB2, PGD (Ritodrine)
LPL (Tyloxapol)
HRH1 (SO-101)
FDPS (Ibandronate)
ADRB1, ADRB2 (Salbutamol)
GNRHR, LHCGR (Cetrorelix)
HSD17B11, IGHG2, SULT2A1 (Aetiocholanolone)
BCHE (Echothiophate)
RPL37 (PUROMYCIN AMINONUCLEOSIDE-5'-MONOPHOSPHATE)
BCL2, MAOB (Rasagiline)
TPSB2 ((5-(aminomethyl)-2H-spiro[benzofuran-3,4'-piperidine]-1'-yl)(5-(phenylethynyl)furan-2-yl)methanone)
MB (Nitrosoethane; A nitroso compound that has formula C2H5NO. (Chemical Entities of Biological Interest Ontology, CHEBI_50722))
CYP3A7, SLC22A7 (Clarithromycin; The 6-O-methyl ether of erythromycin A, clarithromycin is a macrolide antibiotic used in the treatment of respiratory-tract, skin and soft-tissue infections. It is also used to eradicate Helicobacter pylori in the treatment of peptic ulcer disease. It prevents bacteria from growing by interfering with their protein synthesis. (Chemical Entities of Biological Interest Ontology, CHEBI_3732))
CA2 (N-[4-(AMINOSULFONYL)PHENYL]-2-MERCAPTOBENZAMIDE)
AKR1C3, PTGER1, PTGER3, PTGFR (Bimatoprost)
AVPR1B (SR 121463)
ABO (2-Hexyloxy-6-Hydroxymethyl-Tetrahydro-Pyran-3,5-Diol)
